GO term: cellular response to stress
Species: Arabidopsis thaliana
Database: Gene Ontology annotations
Description: Any process that results in a change in state or activity of a cell (in terms of movement, secretion, enzyme production, gene expression, etc.) as a result of a stimulus indicating the organism is under stress. The stress is usually, but not necessarily, exogenous (e.g. temperature, humidity, ionizing radiation).
Identifier: GO:0033554
Parent terms: is a response to stress; is a cellular response to stimulus
Child terms with annotated genes: DNA damage response (392); cellular response to starvation (184); plant-type hypersensitive response (86); regulation of mRNA stability involved in response to stress (1); cellular response to heat (85); response to endoplasmic reticulum stress (117); cellular response to topologically incorrect protein (46); DNA protection (1); cellular response to water deprivation (44); regulation of translation in response to stress (3); defense response by cell wall thickening (16); cellular response to chemical stress (169); cellular response to cold (40); cellular response to anoxia (3); cellular response to hypoxia (240); priming of cellular response to stress (13); cellular senescence (1); stress-induced homeostatically regulated protein degradation pathway (1)
Aspect: biological process
Further genes annotated only to more specific terms: 1304
Evidence codes: IBA biological aspect of ancestor; IEA electronic annotation

Genes annotated directly: involved in, IEA (10):
AT1G20720, AT1G20750, AT1G55460, CRT3, GCN2, SPX1, SPX2, SPX3, SPX4, WOL

Genes annotated directly: involved in, IBA (4):
- LSU1 (response to low sulfur 1)
- LSU2 (response to low sulfur 2)
- LSU3 (response to low sulfur 3)
- LSU4 (response to low sulfur 4)
